Organism: Mus musculus
Source: RegNetwork

Targets (39):
- Abcf2 (ATP-binding cassette, sub-family F member 2)
- Cbx5 (chromobox 5)
- Csnk2a1 (casein kinase 2, alpha 1 polypeptide)
- Esrrb (estrogen related receptor, beta)
- Gata1 (GATA binding protein 1)
- Gatad2a (GATA zinc finger domain containing 2A)
- Hdac1 (histone deacetylase 1)
- Hdac10 (histone deacetylase 10)
- Hdac11 (histone deacetylase 11)
- Hdac2 (histone deacetylase 2)
- Hdac4 (histone deacetylase 4)
- Hdac6 (histone deacetylase 6)
- Hdac7 (histone deacetylase 7)
- Hdac8 (histone deacetylase 8)
- Hr (Hr, lysine demethylase and nuclear receptor corepressor)
- Ing2 (inhibitor of growth family, member 2)
- L3mbtl2 (L3MBTL2 polycomb repressive complex 1 subunit)
- Mbd2 (methyl-CpG binding domain protein 2)
- Morf4l1 (mortality factor 4 like 1)
- Mta1 (metastasis associated 1)
- Mta2 (metastasis-associated gene family, member 2)
- Mta3 (metastasis associated 3)
- Nanog (Nanog homeobox)
- Phf12 (PHD finger protein 12)
- Phf21a (PHD finger protein 21A)
- Pou5f1 (POU domain, class 5, transcription factor 1)
- Ppm1g (protein phosphatase 1G (formerly 2C), magnesium-dependent, gamma isoform)
- Rbbp4 (retinoblastoma binding protein 4, chromatin remodeling factor)
- Rbbp7 (retinoblastoma binding protein 7, chromatin remodeling factor)
- Runx1 (runt related transcription factor 1)
- Sall1 (spalt like transcription factor 1)
- Sall4 (spalt like transcription factor 4)
- Sap18 (Sin3A-associated polypeptide 18)
- Sap30 (Sin3A associated protein 30)
- Satb2 (special AT-rich sequence binding protein 2)
- Sox2 (SRY (sex determining region Y)-box 2)
- Suds3 (suppressor of defective silencing 3 homolog (S. cerevisiae))
- Tfcp2l1 (transcription factor CP2-like 1)
- Zfp217 (zinc finger protein 217)

Regulator: Mbd3 (methyl-CpG binding domain protein 3)
